Organism: Candida dubliniensis CD36
Source: Gene Ontology annotations
Aspect: molecular function
Evidence codes: IEA electronic annotation

Genes annotated directly (1):
- GAL102 (Gal102p): enables, IEA

GO term: dTDP-glucose 4,6-dehydratase activity
Catalysis of the reaction: dTDP-glucose = dTDP-4-dehydro-6-deoxy-alpha-D-glucose + H2O.
Identifier: GO:0008460
Parent terms: is a hydro-lyase activity
